Organism: Homo sapiens
Source: Enrichr library PheWeb 2019
Set type: genes mapped to variants associated with a trait
Resource: http://pheweb.sph.umich.edu/

Genes (21):
ARRDC3, BTBD9, C11orf87, C1QTNF9, CCT8L2, CDH23, CDKAL1, CLCA2, DLEU1, DLG2, FLT3, FMN2, FTO, MEOX2, MYO3A, RP11-307N16.6, SLIT2, SOX6, SPATA13, TPX2, WSCD1

Gene set: Erectile dysfunction [ED]
